Disease: malignant histiocytic disease
Species: Xenopus tropicalis
Database: Alliance of Genome Resources disease annotations
Description: Distinctive neoplastic disorders of histiocytes. Included are malignant neoplasms of MACROPHAGES and DENDRITIC CELLS.
Identifier: DOID:2570
Synonyms: Malignant Histiocytic Disorder
Parent terms: is a histiocytosis; is a Neoplasms by Histologic Type
Evidence codes: IEA electronic annotation

Associated genes (1):
- rcbtb2 (regulator of chromosome condensation (RCC1) and BTB (POZ) domain containing protein 2): implicated via orthology, IEA based on Rcbtb2 (Mmu)
